# eukaryotic 48S preinitiation complex

Organism: Homo sapiens
Source: Gene Ontology annotations
Aspect: cellular component
Evidence codes: IBA biological aspect of ancestor; IDA direct assay; IEA electronic annotation

The protein-ribosome-tRNA complex that has just recognized the start codon of a capped mRNA. It is composed of the small ribosomal subunit, eukaryote initiation factors (eIF) eIF3 complex, eIF1, eIF1A, eIF2-GDP, eIF4 complex and initiatior-methionine-tRNA. Recognition of the start codon triggers downstream steps in the pathway, including eIF1 dissociation; Pi release from eIF2; and conversion to the closed, scanning-arrested conformation of the PIC.

Genes annotated directly (3):
- EIF1AX (eukaryotic translation initiation factor 1A X-linked): part of, IDA PMID:9732867
- EIF1 (eukaryotic translation initiation factor 1): part of, IDA PMID:12435632; IDA PMID:9732867
- EIF2S1 (eukaryotic translation initiation factor 2 subunit alpha): part of, IBA

Genes annotated directly: part of, IEA (14):
- EIF3G (eukaryotic translation initiation factor 3 subunit G)
- EIF3CL (eukaryotic translation initiation factor 3 subunit C like)
- EIF3J (eukaryotic translation initiation factor 3 subunit J)
- EIF3I (eukaryotic translation initiation factor 3 subunit I)
- EIF3F (eukaryotic translation initiation factor 3 subunit F)
- EIF3L (eukaryotic translation initiation factor 3 subunit L)
- EIF3A (eukaryotic translation initiation factor 3 subunit A)
- EIF3E (eukaryotic translation initiation factor 3 subunit E)
- EIF3H (eukaryotic translation initiation factor 3 subunit H)
- EIF3M (eukaryotic translation initiation factor 3 subunit M)
- EIF3K (eukaryotic translation initiation factor 3 subunit K)
- EIF3D (eukaryotic translation initiation factor 3 subunit D)
- EIF3C (eukaryotic translation initiation factor 3 subunit C)
- EIF3B (eukaryotic translation initiation factor 3 subunit B)

Identifier: GO:0033290
Synonyms: eukaryotic 48S pre-initiation complex
Parent terms: is a cytosolic translation preinitiation complex
